GO term: canonical Wnt signaling pathway
Species: Sus scrofa
Database: Gene Ontology annotations
Description: A type of Wnt signaling pathway in which Wnt binding to its receptor on the surface of a target cell results in the by propagation of the molecular signals via beta-catenin, and end with a change in transcription of target genes. In this pathway, the activated receptor signals via downstream effectors that result in the inhibition of beta-catenin phosphorylation, thereby preventing degradation of beta-catenin. Stabilized beta-catenin can then accumulate and travel to the nucleus to trigger changes in transcription of target genes.
Identifier: GO:0060070
Synonyms: canonical Wnt receptor signaling pathway; canonical Wnt-activated signaling pathway; Wnt receptor signaling pathway through beta-catenin; Wnt receptor signaling pathway via beta-catenin; Wnt receptor signalling pathway through beta-catenin
Parent terms: is a Wnt signaling pathway
Child terms with annotated genes: beta-catenin destruction complex disassembly (1)
Aspect: biological process
Evidence codes: IBA biological aspect of ancestor; IEA electronic annotation

Genes annotated directly (2):
- BCL9L (BCL9 like): involved in, IEA; IBA
- BCL9 (BCL9 transcription coactivator): involved in, IEA; IBA

Genes annotated directly: involved in, IBA (13):
- FRZB (frizzled related protein)
- FZD6 (frizzled class receptor 6)
- FZD9 (frizzled class receptor 9)
- JUP (junction plakoglobin)
- PYGO1 (pygopus family PHD finger 1)
- SFRP4 (secreted frizzled related protein 4)
- SFRP5 (secreted frizzled related protein 5)
- TCF7L1 (transcription factor 7 like 1)
- WNT11 (Wnt family member 11)
- WNT16 (Wnt family member 16)
- WNT5A (Wnt family member 5A)
- WNT5B (Wnt family member 5B)
- WNT6 (Wnt family member 6)

Genes annotated directly: involved in, IBA; IEA (26):
- WNT8B (Wnt family member 8B)
- SFRP1 (secreted frizzled related protein 1)
- WNT8A (Wnt family member 8A)
- WNT9B (Wnt family member 9B)
- FZD2 (frizzled class receptor 2)
- WNT10B (Wnt family member 10B)
- SFRP2 (secreted frizzled related protein 2)
- DVL1 (dishevelled segment polarity protein 1)
- FZD1 (frizzled class receptor 1)
- WNT2 (Wnt family member 2)
- FZD7 (frizzled class receptor 7)
- WNT3 (Wnt family member 3)
- CTNNB1 (catenin beta 1)
- WNT9A (Wnt family member 9A)
- FZD3 (frizzled class receptor 3)
- WNT10A (Wnt family member 10A)
- WNT2B (Wnt family member 2B)
- ME3 (malic enzyme 3)
- FZD10 (frizzled class receptor 10)
- WNT7A (Wnt family member 7A)
- TCF7L2 (transcription factor 7 like 2)
- DVL2 (dishevelled segment polarity protein 2)
- DVL3 (dishevelled segment polarity protein 3)
- FZD8 (frizzled class receptor 8)
- WNT1 (Wnt family member 1)
- WNT3A (Wnt family member 3A)

Genes annotated directly: involved in, IEA (19):
- ADGRA2 (adhesion G protein-coupled receptor A2)
- AXIN2 (axin 2)
- CTNNBIP1 (catenin beta interacting protein 1)
- DISC1 (DISC1 scaffold protein)
- EDN1 (endothelin 1)
- EDNRA (endothelin receptor type A)
- EDNRB (endothelin receptor type B)
- EP300 (E1A binding protein p300)
- FOXD1 (forkhead box D1)
- FRAT1 (FRAT regulator of WNT signaling pathway 1)
- GATA3 (GATA binding protein 3)
- LEF1 (lymphoid enhancer binding factor 1)
- LRP5 (LDL receptor related protein 5)
- LRP6 (LDL receptor related protein 6)
- RAB5A (RAB5A, member RAS oncogene family)
- RECK (reversion inducing cysteine rich protein with kazal motifs)
- SIAH1 (siah E3 ubiquitin protein ligase 1)
- SIAH2 (siah E3 ubiquitin protein ligase 2)
- SNAI1 (snail family transcriptional repressor 1)

Further genes annotated to more specific terms (1):
- SMAD7 (SMAD family member 7)
